OSBPL3 (Homo sapiens): relations recorded in MSigDB transcription factor motif sets

OSBPL3 has its expression controlled by ETS2; SP1.